Organism: Drosophila melanogaster
Source: Alliance of Genome Resources disease annotations
Evidence codes: IEA electronic annotation

Associated genes (1):
- RyR (Ryanodine receptor): implicated via orthology, IEA based on RYR1 (Hsa)

Disease: King Denborough syndrome
A myopathy that is characterized by distinctive facies, ptosis, downslanted palpebral fissures, widely spaced eyes, epicanthal folds, low-set ears, malar hypoplasia, micrognathia, high-arched palate, clinodactyly, single palmar crease, pectus excavatum, winging of the scapulae, lumbar lordosis, and mild thoracic scoliosis. Pathogenic variants in RYR1 have been found in some individuals with King-Denborough syndrome.
Identifier: DOID:0080990
Synonyms: Anesthetic-induced malignant hyperpyrexia in children; King syndrome
Parent terms: is a autosomal dominant disease; is a syndrome; is a myopathy; is a malignant hyperthermia
